Factor: JUNB (JunB proto-oncogene, AP-1 transcription factor subunit) (part 2 of 6)
Species: Homo sapiens
Database: GTRD 20.06
Method: at least one ChIP-seq meta-cluster of the factor in the promoter, -1000 to +100 bp from the transcription start site

Bound genes, continued:
MIR548C RDUR PLA2G6 NFIB MROH7 BTRC LRIG3 ALDH4A1 S100A12 LOC124900175 CACNA1A ZNF691-DT AL645941.1 ENSG00000245552 SAXO1 SRP72P1 AC010542.2 THAP8 SAFB2 ZNF639 VWCE AP001107.3 ENSG00000244619 LOC124902453 RNA5SP442
LOC101059974 NOP10 TBX10 GON7 ELAVL1 TLK1 R3HDM1 HLCS ENSG00000111780 FAM86B1 KRAS ROR1 PLBD2 ARPC4-TTLL3 MYG1 JRKL ENSG00000145979 UBXN7 DSCR8 MFF-DT LINC01410 NCOA6 MVB12A PHLDB2 ELL2
AF129408.1 CATSPERD TRAJ2 NCOR2 GFPT2 ENSG00000183308 C5AR1 DPH6-DT EDC4 PAICS AC011491.3 NPLOC4 ENSG00000250432 NEUROG2 MIR4754 JAKMIP2-AS1 ZBED8L ENSG00000248538 LINC02650 LOC124902062 GPR171 IQCE PCCA AL049775.3 SPOP
RNU6-554P IKBIP TMEM30A-DT ADD3-AS1 TERT MYCBP2 ZNF501 SUGT1 ENSG00000271853 CASP6 CAMKK1 NEMF ATP6V1FP1 CCDC85C IBA57-DT PGAP4 GPLD1 HMGB1P7 LINC03235 INAFM1 AEN LINC-ROR EXOC7 TUBAP10 RNU7-151P
RNU5B-1 DEDD SOD1P3 SNX9-AS1 ENSG00000241932 EWSR1 BOD1 ENSG00000280042 PVT1 COG6 AL592146.1 MED24 TIGAR SLC9B2 FCHO1 POLD2 COQ7-DT KICS2 GIPC2 ESYT1 CATSPERG CCM2 Z94721.1 ZNF428 STPG1
ADK CUBN MRPS23 SRSF5 CD68 SMARCD3 OVOL2 NR2F1 MIR3188 ZDHHC18 LPCAT4 EPB41 ENSG00000254215 MRPL32 SNHG1 AL359710.1 POLD3 HOXA9 WDCP DYNLL2-DT TTC7A LOC124906346 SNRPF-DT KRTAP21-3 PARPBP
AC093424.1 AC010761.6 MTMR12 CSE1L-DT ENSG00000226435 HRAS AL161638.2 TMEM223 B3GNT2 ATP11B CHMP2A NOX3 DUSP10 TMEM232 ZRANB2-DT TMTC2 ITM2C AC124045.1 UTP25 ENSG00000280139 PARP9 PDE9A CD58 MIR6509 TMEM209
MIR4458HG TRIM23 ZNF285 MAN2A1 UPF2 ENSG00000188223 KCNC4-DT LOC100420864 JMJD7 LONP1 MEFV PTPRN AC108751.4 SERPINE2 PAMR1 TNS3 TRAPPC14 FBXL18 EAF2 LINC01121 TCIRG1 U2AF2 PRR5 ENSG00000256594 ZMYND11
PLVAP LINC02914 ANAPC13 ENSG00000244560 NLRC5 ATP6V0B YWHAG ENSG00000278218 GOLGA4 AMZ2P1 ROS1 CCDC126 AC021192.1 ENSG00000279368 AC104458.1 BMS1P4-AGAP5 COX5BP2 LINC00222 ENSG00000233868 ENSG00000230138 ENSG00000262099 TTPAL C5orf15 OR10J2P MIR153-1
NIFK-AS1 ENSG00000260000 RAB11FIP3 WBP4 CHPT1 MTND4LP1 CUTALP AC114776.1 LINC01011 ATXN7L2 RPS15AP23 SRP9 DENND1A LNX1 ENSG00000259068 SGPP1 ENSG00000259557 THOC3 PAK4 P2RX5 SET ZNF516 GRHL2 FITM2 ENSG00000224758
AP3B2 C11orf86 NUDC GFUS ZNF580 RNF32-DT CDC42EP3 MRRF WDR6 FAM86JP ENSG00000280233 BCLAF1 MAPKAP1 TOMM20 ABCF1 BEST3 AC012409.1 ENSG00000226570 NEK7 ENSG00000259096 ENSG00000269945 SYF2 ENSG00000250213 CST7 ENSG00000120709
EIF2S2 TRIM5 TMEM191B ENSG00000231529 RNF175 ALOX5 ENSG00000249189 IFFO2 AC011815.2 NUCKS1 TLNRD1 MCTP2 LRP10 LAT2 AKNA NACA4P COPS8 IFI44L MT-TL1 CPNE8 KHDC1-AS1 TRAPPC11 MIR1289-1 ENSG00000253242 RALGAPA2
PTMS NEIL1 ESRRA ENSG00000255073 LINC01399 LAMTOR4 RDH11 ENSG00000231510 ABR RBFOX2 ENSG00000228624 RNU6-1158P PLEKHB2 ENSG00000279635 ANXA10 STK35 MCUB ENSG00000279384 ENSG00000228274 PLXDC1 ITPKC FLYWCH1 LOC124903670 PPP1CC LINC01547
DUSP14 ANKRD55 ISOC1 LOC107985532 ERVK3-1 SYNGAP1 RNF5 TAF4 TENT4B ABHD18 AC068234.3 SLC25A35 MICALL2 STX2 CAPZB ENSG00000247699 ZNF525 RRP7A CNOT8 SNX3 ENSG00000253981 KLHL6-AS1 ERVFRD-1 POLG MAML1
ZNF620 ZMYM6 LINC02040 POLR2M CCDC28A-AS1 DAB1 CEMIP2 BIRC2 FNDC3B IKBKB TSFM HMBS ENSG00000267582 HDAC1 ALDH3A1 RPL7AP6 NMD3 PARAIL OR8L1P TRADD AL442067.1 LINC01779 ENSG00000227766 CYREN PFKM
ENSG00000228201 TFIP11-DT ITPRIP GRM7-AS3 NUP188 LINC01362 CYB5A UPF3B RN7SL531P ICAM2 BAHCC1 MT1A AC010883.1 POLR3E SLC9A9 BDNF-AS CLUHP3 N4BP2 PECAM1 MND1 UBE2D2 ARID5B ATF5 PPP1R8 AC073283.2
SMARCD1 KCNS3 RPL7AP47 MAK CSRP1 TANC1 AL450468.2 MSANTD4 HPS5 LINC03053 ATG2B C1orf74 ENSG00000270798 ENSG00000251195 PELP1-DT DAOA RFX2 LOC124903852 BLOC1S5 PSMB9 RPL10AP11 SLC38A6 DEPP1 GPRASP3 PLOD3
KRT18P35 ENSG00000197692 AC087289.2 SNRPD2 B3GALT6 AC024267.6 NPL SLC26A9 ENSG00000249129 MYL11 SPARCL1 TJP3 STAT4 WDHD1 ENSG00000227775 PACRGL PGLS-DT AC092068.1 ATP6AP2 OLFM2 LOC124904686 TRIM11 TNC CDK11A ENSG00000263809
TGM5 CASC3 RAD21 ECI1 ENSG00000217041 CCDC62 RNF115 MATN1-AS1 PEX3 GATAD1 NRIP3-DT REL MRPL57P6 AC078778.1 GRID1-AS2 NPAS2 ZC3H4 TMEM14C DAZL UBC NCBP2AS2 HOMER2 TAF6 LOC105370921 HDAC7
CALR3 SPACA3 KRT17 ETV1 AC008588.1 AC005920.1 MIR31HG PGAP2 RNA5SP240 IL18BP RASGRP3 SNORA44 SLC16A10 METAP1 BUB1 RNMT RNU6-800P RPS2P31 LINC02579 H3C13 ENSG00000258557 ENSG00000255445 API5 ENSG00000254120 CD151
KIDINS220 ENSG00000252211 PUS1 ENSG00000273345 ENSG00000106540 AC008572.1 UBE2E1 NSRP1 KRT223P MT-TI HMGN1P33 ENSG00000258539 PCDHAC2 ERAP1 AL390728.6 SP6 BARX2 NCKAP1L LINC02593 TTC3 RBM5 BBS9 OSBPL5 H2BC5 SKAP2
TUFM C3orf62 AC254633.1 RNA5SP41 TTC39A OS9 NUTF2P6 AP001267.1 AC000068.2 PTAR1 DYNLT4 SNORD114-19 DPY19L3-DT IL36G BZW1 SSR1P2 RPLP2P4 HLTF PTCD1 ENSG00000278924 FAM167B DRG1 RN7SL382P NDUFS2 ENSG00000229931
THRA POP7 ENSG00000249819 ANAPC11 ARHGAP33 LOC105370764 MRTO4 LINC02174 AC034238.2 MICAL2 RN7SL126P ENSG00000280351 RAB35 DYRK1A HNRNPC AC084346.1 ENSG00000249673 MARK4 HOPX SEL1L ENSG00000233143 MAGIX NINJ2 ITGB3BP AC018755.1
DPYS EGOT SNRNP40 RNU6-992P C17orf75 SENP8 GHRLOS CTNNB1 CBFB AUTS2 ALOXE3 FCRLA SYCP2L RIC1 CIART PARP2 AQP10 IRGM RSU1 ALG6 TRPC1 HCG15 TMX3 SLX4IP IRF9
BHLHA15 ANO10 NOP9 XYLB ENSG00000258620 PIK3C2A FOXO3 ENSG00000203761 H2BC21 PLK4 RMND5B COMMD6 KATNIP RAB5B ENSG00000259827 LINC01559 DZIP1 KCNH3 PFKFB2 ENTPD8 EHD2 AC068418.1 RPTOR CCDC157 ARFGAP2
C6orf141 SMARCC2 HMG20A COL8A1 SOX15 ENSG00000239280 WDFY4 ITGAL AKR1D1 RAB30-DT RPS9 ENSG00000267278 IFI16 PRCP NEDD9 APH1B BORCS5 ENSG00000196605 TIMM8B RARRES1 ADD3 FANCB LOC124900473 DYNLT2 LINC02873
SEH1L LIMS1-AS1 KTI12 COPS3 ENSG00000258446 PIK3C3 PSMA5 HLA-L ZNF581 MFSD2A TNFRSF10C AC104506.1 CRYZL2P-SEC16B SHROOM3 TTC39C ENSG00000269019 KCTD21-AS1 DOLPP1 ENSG00000241383 AVL9 NIP7 BLTP1 CITED2 ENSG00000263252 MAT2A
AXDND1 ISOC2 ENSG00000253822 IGDCC4 GINS3 PANX1 ENSG00000283155 ENSG00000274760 CAD RPP38-DT KRT16 FO704657.1 EYA1 ENSG00000227330 PPP4R3B-DT AC090340.1 VPS37C CHCHD5 NRBP1 CCDST ENSG00000279378 ZNF200 MZT2B AC078962.1 AL356441.1
UGGT2 GABRB3 FRMD3 MIF4GD AC007991.2 INO80C CCDC78 HAS2-AS1 TMEM191A ENSG00000224063 CCDC9 C1orf141 STXBP3 TRBJ2-3 PALLD SPINK6 ENSG00000148362 RIMS3 PPIA ENSG00000238013 RNU6-821P CLVS1 LOC101927344 FAM174A FCRL4P1
ADAT1 DDHD1-DT STAG2 MIR548O2 AC026471.4 ENSG00000242444 GAD1 PCNA DZIP3 HMGB2 MIR5087 AC051619.8 ENSG00000270689 ZNF544 LINC00863 SYDE2 AC004895.1 FLOT1 PRXL2C TRIDDENT CA2 PELI1 ENSG00000229766 KIF5C CHRM4
ZNF343 AC104794.2 FAAP20 EIF2AK3-DT AC010333.3 CALU RABIF DUSP2 ENSG00000275784 ENSG00000266933 ZC3H12A ENSG00000230309 FGFBP3 MTHFD2 LOC124900322 FDX1 TRAV21 ENSG00000130201 ENSG00000233255 ENSG00000258404 LINC02906 ZNF549 SOCS4 ENSG00000255872 SLC49A3
EOLA1 AP001970.1 C19orf25 RN7SKP190 PSMD6 LINC01526 IL1B DCLRE1A ENSG00000278050 ENSG00000234811 ODAD1 LRIG3-DT COX5A ORMDL1 AC091965.1 MAP3K1 RPS4XP16 RPL27AP7 STX1B TSACC RHOA TACO1 ENSG00000270673 NF2 ENSG00000263312
LINC02292 BSN PDCD1LG2 ARHGAP10 C2CD3 NEGR1 TRNT1 ENSG00000279588 TM2D3 TJP1 CDH5 COPS6 LRRC8D NLN RNU6-8 ANP32B NAA10 CCS TTC28 HSPA4L STAT6 LOC105375747 TRIAP1 GSTZ1 SIGIRR
VASP TFE3 AC100810.3 AP005131.2 ENSG00000260976 INTS13 RPS26 LOC101928053 TUBG1 TMT1A HDAC5 TRIM47 ZNF341-AS1 MAGOH-DT SLC36A3 LATS1 P3H1 DACT3 MED12 WLS FAM151B POLB AC119677.1 RPL27P1 AKAP17A
HAUS2 SCG2 ENSG00000237298 AC021016.3 TBC1D32 SLC28A3-AS1 ARLN PRRC2A CCDC152 AC136475.7 RPL37A-DT ENSG00000240180 AC131235.3 TMEM18 ARMC5 CD96 CHORDC1 AP003472.2 MIR548Q TSR1 MIR4328 RYR2 KLHL5 LINC01091 LINC02957
RPS26P59 ENSG00000255517 RPS7 MTND2P28 ZNF668 ENSG00000260782 TM2D1 CLCN4 GTF2A2 RPSAP52 PTER MAP3K7 ENSG00000250264 RN7SL473P SMCO4 RN7SL653P TMEM65 TMEM248 KIR3DP1 PSMA4 AC242426.3 AC009118.1 ZBTB4 UROD MELTF-AS1
NAMPT-AS1 TSPAN14 ZEB1-AS1 GPN1 AC026108.1 CCL4 RBM4 KMT2D ENSG00000267852 H3C11 STPG2 LOC105370777 ARL14EPL SULF2 CAPN10 CROCCP2 TMEM259 HS1BP3 ENSG00000261056 BPNT1 PDCD1 ENSG00000226864 MAPK8IP3 STN1 SCRIB
ENSG00000228801 SRFBP1 TMEM70 RPS27 KRT7 RN7SL472P CYP2S1 SMC4 FBXL5 ENSG00000225938 FYN RF02164 AC008149.1 AMPD3 ENSG00000253887 MICU1 TAX1BP1 C2CD4C PTRH2 TTC41P THAP3 ENSG00000255539 TMEM11-DT PITPNA SNAI3
MIR759 THAP9 PPP2R3B ENSG00000223635 ZNF652-AS1 JPT2 HISLA MIR3935 NUDT6 KANSL1L FSHR BEGAIN RPL26L1 MIDEAS-AS1 GSTO1 SNX8 LINC00957 VPS53 THNSL1 ENSG00000283635 ZNF692 IL5 ENSG00000243925 LOC730338 LINC00607
PSPH ZNF793-AS1 SDS NALCN-AS1 TMPO-AS1 DTX2 SYT12 EDA2R SLC39A11 CLIC4 ENSG00000258876 ENSG00000273341 WASHC4 RNU6-128P SORD CCPG1 SLC6A12 METTL26 AL357314.1 CNBP C11orf71 NBEAL1 OSER1 SLFN11 ARHGEF3
AL109614.1 ATP5MC3 GULP1 RBM42 ENSG00000225401 ENSG00000215006 GAS7 RARS2 LOC124900268 CDPF1 MARCHF10-AS1 EFCAB14-AS1 CIRSR OTUD1 VMA21 ENSG00000273154 FKBP9P1 ZNF789 TMEM128 CDH17 MT-TT CCDC148 MCF2L BDH2 MSLN
KLHDC8B MRPL13 FBXO21 ENSG00000270917 LOC100996437 STRN3 CARS1 SMIM13 GMIP ENSG00000232879 LOC100420119 PTPRF EPM2A AC012615.1 LRP11 RPL13AP27 FARSA NEK1 ATXN7 RUFY3 COQ10A LURAP1L-AS1 ZNF532 TRMT2B CALCOCO1
ENSG00000259380 POLR2J4 PEDS1 GATM POGK SRSF2 CTNNBIP1 DLC1 ZMYM2 TENT5A ABCA6 LINC01531 ENSG00000273272 PIWIL2 DBT SNRNP48 RPS20P9 ZNF606-AS1 DNAH10 FGF1 AC012065.1 ARHGEF10L EEF1AKMT2 OPLAH RPL23AP22
DAD1 LAMC2 ENDOV ENSG00000237352 MAST2 RAB8A GGT1 NCAPH2 RNU2-34P RAB26 CFB SKIC8 ENSG00000224711 SLC16A4 SLCO4C1 TMPRSS11F TKT SLC30A1 ENSG00000256627 AK5 NBAS MAP3K20 BCL2L14 Y_RNA CDC23
ARID1B CENPQ GTPBP4 GBA2 ALG13 AGFG2 E2F2 UNKL ZNF430 ZNF670 RFFL MRS2 KIFBP TRA2B AMD1 CDIPT SPINK13 MIR7976 TRBJ2-1 LTC4S ENSG00000276067 TMED7 TFF1 IGHV3-64 TYMS
TBCD BRAP ENSG00000279775 ATP6V1E2 SEC22B HEMK2 ENSG00000278922 GDPD1 ENSG00000205682 WDR46 LOC124902769 XRN1 CHILL1 CDRT8 ENSG00000280194 EMC9 ENSG00000229400 TTC32 MED14 LYST LZTS3 ENSG00000248693 AP1M2 TMC5 TET3
LOC105370997 ZSWIM8 MZF1 MLLT1 TMEM200A RAB29 RABGGTB RASGRF2 ENSG00000224727 ATP2A2 RN7SL704P SLC9A8 CPSF4 TTF1 KRT34 SLC25A19 TBC1D22A ENSG00000233491 DPP6 LOC112268411 FAABTP SPEN ENSG00000231369 SCARA5 DNAJA2-DT
PPIL3 PIK3CD-AS2 SYT1 NACA NQO1-DT AC005696.1 ENSG00000226200 AC011731.1 LAP3 RNY1P11 CHERP ENSG00000214347 SERPINB11 PDLIM7 SNORD3J TAF12 HHIP ENSG00000254680 ZNF415 IL13RA2 RPL7AP60 PCYOX1L CYBC1 AC087749.2 GPC6
CDC14B RTN4 PRR14 NRBF2 ENSG00000231840 PBX4 SLC4A1AP OVOS2P ERICH1 NCBP2 ENSG00000259279 ENSG00000279939 LINC01776 TBCEL ATL2 ENSG00000236030 DSTN TYW3 C1orf21 ENSG00000248966 ZBTB21 BNIP3L AC004706.1 ENSG00000272734 LINC01562
ENSG00000188185 ENSG00000230641 AC145124.1 XPO5 LLPH ZNF426-DT RN7SKP193 ENSG00000254894 RNASEH1-DT FABP3 LRRC57 MIPEP LOC100131496 CD4 AC009097.4 ABHD17B ZNF616 TIMM50 FALEC EPCIP-AS1 GPAT4 LMNTD2 NECTIN3 FZD1 SRSF9
XRCC3 PKP1 FOXRED2 SPC24 CENPP ZW10 INPP4B SMCHD1 AC093010.2 TMEM263-DT C12orf60 FAM21EP LINC00494 USP28 TEF MIR4435-1 AC126177.8 NDC80 UBQLN1-AS1 ZNF839 CIAPIN1 UNK EPOP COSMOC RAPGEF5
AC011773.1 MYCL CLN8-AS1 ENSG00000231162 APBA2 CDC50A FCGR2A AFAP1 SLC35E1 MIR5690 KMT2B PIGT DCBLD1 MIR1279 TMEM94 OGFOD3 POLL ATG16L2 TMX4 COL4A2 ENSG00000259867 ERCC6L2 PIH1D2 HAT1 PNLIPRP3
ENSG00000204528 AL352955.1 GAB3 GUCD1 ROM1 SEC31B RABGAP1L LINC01954 BRWD1 CHMP2B ZNF584 AP001330.4 SNORD43 ENSG00000280385 MARCHF7 LOC93429 TTC23 RAP1GAP2-AS1 CELF3 RNU6-1320P SMG7 AC023509.3 TM2D2 RNA5SP354 C8orf44
DPM1 JMJD1C SMAGP AC073263.2 NCKAP1 ENSG00000279748 IVL AL135910.1 ENSG00000214602 PTPN2 PPM1G ENSG00000280331 SYTL2 RNF34 LINC01888 ENSG00000239899 AC093297.1 ENSG00000116957 ZNF593 AC079949.2 FAM76A SLC16A1 MORC2 PCSK5 RN7SKP110
EHD1 FAUP4 ULBP1 ENSG00000228015 ENSG00000238178 ZACN HOMER1 RC3H1 AC079760.1 COA5 TAF1B GRPR TYW2 AC091173.1 WDR17 ENSG00000267375 SRD5A3 ALCAM NEDD8 SPEG RAPGEFL1 NR5A2 Z93241.1 AL049536.1 MED19
MALRD1 GBX1 CYP39A1 FHIP1B ENSG00000224671 IMPA1 ENSG00000234036 ENSG00000225969 LOXL2 ACOX2 ENSG00000263020 RPL26L1-AS1 ZNF808 ENSG00000235189 LINC02987 ENSG00000240477 SLC35E4 DNAJC3-DT GALNT9 NKAPP1 SLC25A13 ACD ENSG00000236200 MACC1-OT1 PRR7
IQGAP2-AS1 RNA5SP425 GLYATL1 PLEKHG5 ALDH1L1 LINS1 ENSG00000267299 AC241644.3 ENSG00000004866 TNFRSF10A-DT AIP ACBD4 PTPRO MRPL45 PSMC6 RPA2 USF1 AC010735.2 RBMY2JP PRKCH-AS2 CDHR3 LOC100128362 NSMCE2 MYSM1 ENSG00000280098
AC104461.1 MIR205HG KPNA2 STRADA EEF1A1 HLA-A RPS3A AC004870.2 TANK TUBB3 STMN1 AP001596.1 NAPG LINC01095 CPLANE2 HTR3A PPP1R18 FIS1 TIMM17B RNU6ATAC UCA1 NCDN GABBR2 YWHAB ENSG00000279074
AL162151.1 RNU2-4P FKBP15 TRMT6 AC069209.1 CDK14 SEMA5A SNORD25 TFRC ENSG00000232474 FN3KRP NFATC2 HERC1 PDE7B ZNF28 AC079684.1 MIRLET7IHG ARPC5L MIR3973 CD99 DDC-AS1 NDP TMPOP2 MIR4999 CDK2AP1
ENSG00000231747 ENSG00000248537 C10orf90 MORF4L1 RNU6-44P ANKRD33B PRIM1 DALRD3 GRIN2A DOCK5 GRAMD1B LOC105371956 AC078850.2 COQ2 RPS6KA2 ENSG00000237166 RN7SL499P ENSG00000283623 ABI1 INTS2 ZNF76 PROCA1 KLC2 C1QTNF7-AS1 GS1-204I12.4
ENSG00000270607 CNOT6L LCMT1-AS1 ENSG00000228700 RAP1B MIR625 ELK4 ALDH2 DNAAF2 LINC02168 DDX39BP2 AC117386.1 ENSG00000223650 TFR2 AL161937.1 SSNA1 HINFP LOC105377329 LOC102606466 EPB41L5 ENSG00000260170 HSDL2 EIF2AK1 DNAI7 RPS6KB2
PGD DYNC2LI1 MRPS27 SURF4 ENSG00000267142 TASP1 ENSG00000254170 TMEM263 SORL1-AS1 KLHDC9 HNRNPUL2 NUTM2A-AS1 OSBPL1A GCOM1 TGFBR3 ENSG00000261029 ENSG00000232963 MIR7978 ZCCHC4 ARHGAP44 WDR53 YIF1A LOC100421259 LPAR2 EPHA2
MED28 NET1 AC097478.3 SARS1 ERCC3 GAK YY1 C11orf58 CAPNS1 ENOX1 PARS2 AC037450.1 SIRT7 NTMT1 TRAJ49 SNORD114-27 ENSG00000254195 COX7A2L ZKSCAN3 AC074032.1 ZWILCH Telomerase-vert EGFLAM-AS2 USP36 IL6ST-DT
ENSG00000260233 RAB2B GARIN5A GNB1L AOX2P ENSG00000177822 WDR37 PUM3 RGMB RHOXF1P2 AL035658.1 PDK1 ENSG00000251535 RFX5 CYTH4 LINC01944 FEM1B MACF1 PCMTD1 PABIR3 HPCA OR8X1P PPP2R1A ENSG00000276362 ENSG00000281641
ART4 GANAB ENSG00000259059 MS4A6A EIF5B EN2-DT OR7E14P CSNK1D CLMAT3 TMEM205 KRT73-AS1 AC020651.1 Z83851.2 C1orf122 ENSG00000232342 DOCK8 CAND2 SDHAP1 SUV39H2 CEROX1 ANO3 ARL6 STRN4 AKAP10 CTCF
DNAJC3 HOXA5 U7 HPD TGIF2 PSMD2 ENSG00000277269 AL133551.1 LOC105376588 COL9A3 EN2 GRIK1-AS3 AL357054.4 ZNF837 KLHL18 RB1 NTNG1 ZNF543 ATP5F1C ENSG00000279409 ENSG00000224032 RNU6-940P C11orf68 LINC02055 ENSG00000204055
AC007663.3 GLIPR1 TADA2A TEX26-AS2 AL365436.2 ATP6V1B1 RHOH LCMT2 SECISBP2L TMEM198B TAX1BP3 AC025048.1 MED27 ENSG00000227803 RNU6-425P UTS2B RPLP1 PDAP1 SNHG25 SCN8A AL359711.2 METTL17 PPM1K ZNF451 KIAA0930
CYP51A1 PLCXD2 ENSG00000224092 ENSG00000267340 PVRIG CST6 SLC60A2P1 LMO4 EIF3E CPNE5 MRPS30 ZMIZ1 LARS2 CAMK1 MIR4801 ENSG00000227227 CSGALNACT2 MAP3K14 SPATA1 SOAT2 BOLA3-DT TMEM71 FBXL16 NBR1 BMPR1A
POLR1H TMSB4X ENSG00000263682 SPATA24 FAUP3 SRRD BORA OTULINL FOXP3 HMSD CLNS1A RASSF1 ENSG00000223725 CEP104 HDDC2 ANTKMT RAD52 WSB1 AC023051.1 MRPL55 ITPR1 NECTIN1 SERBP1 NQO2-AS1 JARID2-AS1
DCTPP1 TKTL2 CENPA CPTP MAMDC2-AS1 SNORA14B LYRM7 GLRX2 SLC7A11-AS1 MTIF2 GIGYF2 ZNF594-DT SNORA13 EPS8L1 PLIN1 ENSG00000111850 SRP14-DT SOX9 CD300LG RCC2 DEPTOR ROR1-AS1 LOC100128059 RNASE7 ENSG00000268400
MGAT1 EPHA6 DEGS2 MTA2 SPTBN5 PLCD1 DNAJC7 GTF3C3 ENSG00000275827 ICA1 RN7SL728P ZNF830 PNPLA6 GNPNAT1 AL078645.1 RN7SL375P ADAMTS17 MYOF NUDCD1 CAPRIN2 PRXL2A ENSG00000280247 ACTR5 DNHD1 JPT1
LINC00513 CPNE4 HIST1H3C CAVIN2 RNU6-1073P RNU6-3P TDP2 RELA NPTX2 LY6G5C CCDC71 RNU6-933P ATXN10 CAPN12 ZNF138 DNAJC18 DENND6A-DT RNA5SP166 UTP15 ZBED8 DYNC1LI1 SEPTIN4 NARF MAP4K4 TAS2R1
NT5DC3 MADCAM1 MIR6076 MDK ZNF420 PART1 FAM110A H4C2 F8 BCAS2 ENSG00000239332 ABCA2 KIF18A LARS1 ENSG00000232455 CRYL1 SLU7 LOC105373418 AC008894.1 HNRNPA2B1 LINC01031 HNF4A-AS1 GMEB2 DUSP12 SNHG21
THADA ATPAF2 ALG10B INPP1 YPEL3 ENSG00000178636 CHRM3 RNVU1-27 AF124730.1 ENSG00000251537 UBE4B OLAH SLX4 PIKFYVE MOSPD1 CIB1 LSM10 PDCD7 SRSF3 LOC105369911 ZSCAN23 ENSG00000241990 RORC LOC124902825 HNRNPH1
KBTBD11 RNU6-117P CEP350 DGKZ ENSG00000237259 RUMY2 MAT2B ARCN1 TMEM17 RNU6-9 APOBR ENSG00000258474 AFG1L FAM133A MIIP VMAC SPRY4 TTK KALRN RMRP PRKCI RNA5SP222 BNIP2 EVI5 FAM32A
MECOM AL135818.1 LINC02642 DUSP7 TCERG1 MYO1E VARS1 CIMIP6 PEX13 MTFP1 NTAN1P3 TDRD15 ENSG00000272476 AL162511.1 AC005828.4 SNORD59A VEGFA ENSG00000203804 RNF187 SRRM5 MIR5689HG ENSG00000270702 ENY2 MCAT CLMP
ENSG00000259348 RAB3D MPND RPS27AP6 PDC PARP16 ENSG00000251614 ENSG00000250222 MSI2 ATP10B AC024909.1 RPL10 LINC02257 ROBO3 SLN GNGT2 ENSG00000235790 AL161756.1 ECSIT IL1RAP FHL1 LINC02381 ZNF793 TTC22 SLC31A2
PITHD1 GOLT1A RRAGB COQ9 LOC101928893 HDGFL3 ETHE1 LINC02124 LINC01895 OSTC AL136114.1 GGCT ENSG00000279450 ENSG00000225259 DUSP6 MIA2 ZC3H15 DRAM1 SLIRP-OT1 LOC105369167 ENSG00000261431 TBXAS1 MAFF DPPA3P10 DEPDC5
ENSG00000228393 MINK1 CCDC28B ACOT2 G3BP2 UBL7-DT RIBC1 ICE1 AC027644.3 RNU5A-8P RPL23AP77 YEATS4 ARL1 PCNX4-DT DNAH9 AFG2B AC087518.1 DESI2 MPP2 SGK3 VAPA VTI1A CD19 AL355490.2 PITPNA-AS1
CRYAB ENSG00000111671 FAM241A MBNL1 CHMP1B RGS5-AS1 ENSG00000280166 CCNYL1 METTL2A RHAG CD2AP LINC01999 SNX5 RMC1 SRGAP2 PCGF5 PSRC1 ABCG2 CLIC5 ENSG00000238290 ZNF672 NUP107 USP10 SHMT2 CTXN3
AL627171.1 EMCN RPL17P30 TMEM184C SLC25A33 SCFD1 AL121672.1 ATOX1 STRN CENPS-CORT AC105206.1 FADS1 ZFP30 CNPY2 MIR3926-2 SMIM15 RHOJ HUS1 C2orf68 PGAP3 FBXO45 ANKRD13A ENSG00000275948 BTBD16 AC091962.1
AC068389.2 AC010761.2 MSL3 PTPRQ KMT5B AL513321.2 SNHG12 OLR1 HACE1 NFKBIB RNU5D-1 CATSPERE GLIPR1L2 ENSG00000266527 SLC35A3 ANKHD1 MSN AKR1C1 ANO2 ZNF414 GIT2 CCDC13 DUXAP1 XKR9 SH2D4A
MAL2 GCSH ENSG00000226330 METTL6 OSBPL8 CSRP2 KIF26B PIK3CA-DT RPL37A UGT2B11 GPR87 LINC00303 GNRHR2 NMT1 IQCH ARFGEF3 AC107072.1 ZNF705A RAB11B LOC124900192 ENSG00000255136 IMPA2 LOXL2-AS1 GAU1 BBS1
RNU6-369P SLC1A5 LAMB3 LINC01014 SND1 AC114489.1 RILPL2 ARL13B EEF2K NARF-AS2 RP9 NAA15 ENSG00000259265 DDX54 SLC25A3 BCL9 AC093911.1 EPB42 STAM-DT LNX1-AS2 AL356489.1 ESPL1 ARFGEF2 RPS5 NDUFA6
TMUB2 ENSG00000254569 ENSG00000187534 AL137802.2 MTRFR MPHOSPH10 ENSG00000259709 DDR2 NXN RNU6-32P DNAJC24 MED22 CTSZ NUP50 ENSG00000244239 CD55 KCNIP2-AS1 DDIT4-AS1 SENP3 G2E3 TEAD4 ENSG00000270024 ARID4A TAOK3 DSE
COMMD1 ZNF568 ENSG00000270764 P3H2 TNFRSF9 MTR SVIP MAP9 SMG1P3 NRL BABAM1 CENPBD1P WFDC1 LSM11 PRKAG2 CYGB RUFY4 TMEM9 MAPKAPK5-AS1 RNU6-277P FAM124A AC011816.2 RNU6-269P RAD9B GPSM3
SINHCAF HACL2 MSX2 ENSG00000245322 TTN RPL31P25 OR56B1 CFAP99 NMNAT1 ADAMTS18 RNU4-23P PLCE1 CA13 ENSG00000262147 TSPEAR-AS1 IGFL4 PPP1R11 HPS1 ST3GAL4 AC053503.5 RNU7-27P ABCA3 OGN SRPK1 RNU6-951P
AP001160.3 KCTD2 LINC00501 ENSG00000231304 MPLKIP ALPK2 MT-ND2 RREB1 HNRNPR CA5B ZNF780B CLCN6 TRPM8 SRRM1 ENSG00000259375 ZFP36L2 MIR199A1 ENSG00000251196 GLUD1 MIR1249 MCCC2 MMACHC RNU6-681P PAM PMVK
ENSG00000276784 TMEM135 ENSG00000280186 RNA5SP152 LAPTM4A RBM27-POU4F3 MIR3921 ALAS1 SLC25A39 AC009509.2 NABP2 ENSG00000158169 TBK1 IKZF4 PLEKHN1 FAM178B TAF1 MIR5695 WDR55 ENSG00000245694 TLCD4 MIR548AL ALDOC H2AC8 ZC3H7B
IKBKB-DT TDRD9 LOC102723324 TSPAN6 CHROMR SH2B1 CYB5D1 SIRT5 ENSG00000280155 ZNF252P LOC101926907 AL161938.1 LINC01641 SMAP2 CCDC158 PLCZ1 MIER1 CHD3 CERT1 ENSG00000259084 FANK1 RGCC MIR378D2HG ENSG00000223605 CD72
CMTR1 NEB TBPL1 ENSG00000238266 TENM1 TM4SF1-AS1 AL160004.1 ENSG00000230165 EMC1 MSANTD2 CYP2J2 RN7SKP107 AK3 ENSG00000256950 ULBP2 ENSG00000267191 RNF220 EID2B TAPT1 DPF2 KLRG1 NRG4 BIN3 LINC00463 ECE1
RDH10-AS1 QPCTL CADM4 ENSG00000183674 EDAR TGFBR1 SLC41A1 MTUS1-DT QTMAN TRAV8-2 SYDE1 EIF2D PHF11 DLD AL356019.1 ERN1 TBC1D14 BTNL12P MIR6124 ENSG00000204188 KRT75 TARBP2 ARL6IP1 AL590483.1 TXLNA
CYP3A4 ZNF511 TEX264 GNAZ STIM2 MOK LOC101929460 BORCS7 LINC01271 RNU6-188P CEMIP SEC63 TBC1D9B TBC1D24 E2F5 NTPCR CFAP157 AVEN TCEA2 ENSG00000230710 AP003123.1 IFIT3 ENSG00000256678 DLX6 ZBTB38
ENSG00000229092 ENSG00000229473 LINC02733 GPR82 PGBD1 ENSG00000281676 PDE4D-AS1 RHBDF1 MLLT10 SLC22A24 PKP2 MIR1302-8 PPOX FASTK COMTD1 TRMO CHRNB1 FN3K ZNF410 LDB3 ARGLU1 ZNF799 PXN ENO3 SMIM2-AS1
TOP2A VOPP1 LOC105371006 BTK LRP11-AS1 CGRRF1 CORO1C AC016907.2 LOC100996660 SAMD11 VPS37B CNKSR3 MIR7845 CISD1 CRAMP1 AC079340.1 AC006305.1 AQP7 PCSK6 GTF2H2C UBB CDH3 MAP2K7 ABCD4 NDUFA3P2
SLC19A1 PASK EIF3K UTP3 CIC TLR1 ENSG00000260488 FBXO15 BDP1 SOCS1 OR4K17 LIN52 RBM47 ENSG00000228782 ENSG00000228007 ENSG00000255508 AC010547.2 AC022182.1 CACNA2D4 AP001107.5 ANKRD11 POLR3K ZNF701 CAPN1 LINC01144
ELOVL1 CNNM2 KIF14 ENSG00000282996 MAX MTG1 ATP1A3 FDPS STK17A ENSG00000166272 CBLN2 RNA5SP148 ENSG00000236894 NRG2 ARHGEF26-AS1 RNU6-653P POPDC3 FBXO7 ECI2-DT OTOGL GAS2 CSF2RA ENSG00000272274 AC010894.3 AL365181.4
ENSG00000242242 ENSG00000280138 STX1A PRMT3 AP004609.1 RNU6-31P B3GALT9 CCDC66 XXYLT1-AS2 ATP6V0E2 RPP21 LINC01040 UMODL1 TRMT10A MFSD6 ENSG00000225402 CC2D2B PLSCR4 ENSG00000237118 DNAH2 BTF3L4 GIHCG ZBTB32 MBD5 AC002310.2
ZMYM4 SOCS2 MIR5197 TRIM15 CPSF3 DNAI1 ENSG00000278941 QKI AHI1-DT ENSG00000283627 C1QTNF9 CES1 ENSG00000257531 CUTC AUP1 STAP2 PRDM10 EIF3A TRBV13 PMCH H2BC7 ENSG00000234567 VDAC3 AC074194.1 ENSG00000271414
IQCB1 ZNF500 AC018521.7 XXYLT1 MRPL36 ENSG00000258998 LOC105374171 YTHDF3 EID2 C19orf53 SMU1 ATG5 SSC4D ENSG00000235420 FAM86MP ENSG00000235911 AC096992.2 ENSG00000272645 LGALS3 FAM133GP ENSG00000273701 ANKRA2 RNU1-45P ZSCAN9 TMEM126A
ENSG00000254979 AGTPBP1 LOC124903031 SAMD8 EPM2A-DT MYLIP DBI PEDS1-UBE2V1 MT-TV APC2 INTS5 FLYWCH2 ENSG00000249307 COX4I1 H4C8 LINC00910 MCM9 TRIP10 ENSG00000255336 CALM3 PIN1 VSNL1 ENSG00000256646 ENSG00000254054 SERF2
ENSG00000251184 ENSG00000264538 KDM6B IGHV3-63 DENND3-AS1 PPP1R16B RHBDD1 DPH3 RGS4 GTF3C2 MIR891B TAGAP FBN1 PPP3CB POLR1B TRAIP GDF11 RABL2A SELENOP LINC01690 ENSG00000260729 SGO1 ARHGAP29 DNAJB2 UNC45A
MORC3 TNRC6B GOLGA3 STAT3 DNAJB13 BCL11A SNX9 EEFSEC AC126763.1 TERF2 SLC25A46 SNORD114-24 KLHL22 MTMR3 SLC39A3 LINC02363 DNAJB4 RHBDL1 BCL9L RPS2P32 KDM4A THEM6 ENSG00000267751 INTS9 G0S2
INTS1 KIN EBI3 ZBED11 YAE1 ENSG00000214121 AC114271.1 MIR3142HG NFATC1 RPS2P10 ENSG00000247199 RPS23 EBAG9 MTFR1L PIGN GSTK1 SEPTIN6 PRKG2-AS1 FBXO30 PIGO-AS1 ENSG00000241572 SUMO2 ANKRD19P LINC00642 AC127496.5
ENSG00000267740 ENSG00000274259 IKZF5 ENSG00000267280 ENSG00000261017 NFYA CD101-AS1 SPI1 PDS5A THRB CEMP1 TCF4 SNORD17 ESS2 ABCA10 AC243585.2 AC017048.3 FLVCR2 AC135050.4 ENSG00000253234 AC099524.1 VAV1 NUDT7 VSTM4 SHPRH
LINC01133 AC027307.1 PXK MIR133A1HG AC092807.2 ENSG00000251003 ENSG00000259943 TECPR2 EXOSC1 WDR35-DT TPM1 MTATP6P1 TRDMT1 FSTL4 HCP5 EXOC8 SCRN2 VPS25 NEK3 FAR2-AS1 ZNF268 ZNF235 AL356488.2 HIPK1-AS1 AC113189.3
VPS11 AC004160.1 ABCB1 HSPA1A ANGPT1 LINC01347 H2AC20 ATP8B2 CCDC134 TMOD3 SEPTIN7-DT TRMT10B UXT SH3PXD2A-AS1 ENSG00000259424 LINC01020 TGFB1 ENSG00000267162 ENSG00000279118 PDIA4 ENSG00000268784 ENSG00000230124 FLJ46284 ENSG00000186854 MYADM
ENSG00000228667 ENSG00000257800 TMEM37 MMAB ENSG00000270332 C17orf107 UBL7 ENSG00000281613 ARHGEF2-AS1 ENSG00000259826 ENSG00000230438 AC093152.1 ADGRL1-AS1 LINC01585 TRIM67 TOR1A RAPGEF6 MBD3 MRPS18A CFDP1 FSIP1 CD200 ZNF646 BAZ2A ING3
ENSG00000230834 ZNF221 LINC00852 RAB23 CCL24 ETFBKMT AL139246.4 GPR176 SDAD1 ENSG00000276805 TBL1XR1 UBR2 ZNF608 RNF19A ZNF554 KCNIP4 FBXO5 PARD6A CENPM NDUFA5 ATXN3 RN7SKP209 SEPHS1 OSBPL9 SPACA6
KDM8 RNVU1-21 AC009269.3 LRRC40 HGD AC099541.1 ENSG00000261348 GDPD3 PRKCE AKTIP SYNE1 IL17RA AC007881.3 AC005523.1 ACAD10 SGK2 TRAF6 H1-2 SS18L1 HLA-V MTMR11 YES1 ZNF861P ELOVL6 CHM
LINC02983 GRHPR BTG3-AS1 CCDC88A ENSG00000120341 WNT10A IFT74 TLK2 ENSG00000234169 EOLA2 LINC00293 COX15 ENSG00000276116 LOC124900196 MUS81 CALCRL ACOX3 MIR4521 ARAF NTHL1 AC100778.3 PAEP DLST RN7SL184P LINC01852
LOC124909425 ZNF329 LIAS LIMD1 ZNF433 ENSG00000249519 LINC02331 ENSG00000122043 TMOD2 KCNAB1 IL2RG RBBP6 ENSG00000250770 TGM2 CSNK2B VPS33A SSU72 RNF32 TOE1 LINC00316 LSM7 ENSG00000261711 NAP1L3 CCND1 S100A9
DNAJB5 BAIAP3 ZYG11B TTC7B DIAPH1 FANCD2 DMKN IVNS1ABP ALG1 PIRAT1 LRRC8C-DT SPRY1 TPTE2-AS1 PDE6D PPWD1 KLHL24 PEF1 PRPF40A AGRN SLC39A13 TTYH2 IP6K2 SNX29P2 WARS1 MAN2B1
SCMH1 TIA1 AC115618.1 MRNIP RFX2-AS1 C11orf21 PTBP1 POMT2 PSD3 LINC01605 MGST3 NEK2-DT SPHK1 SC5D KRABD3 TMEM245 CDC34 MSL1 ENSG00000259467 PHF21B CALM1 RPL21 AC008063.2 KCTD6 AC006116.6
RPF1 NFIX TTC9-DT CEP95 PRDM5 IFRD1 ENSG00000260641 ITGAV PLA2G4C UGT2B28 CA12 SHQ1 SNORA6 TEX12 EEF1AKMT3 LINC01843 CARMIL2 MTERF3 SIPA1L2 H3C10 RNVU1-34 AC118553.1 ENSG00000227078 IL20 ZNF747
PJA2 MCM2 WDSUB1 UBXN2A STAG3L5P TRIM29 RAP1GAP ETNK1 RN7SL337P CATIP-AS1 JUNB MIR1269B LOC124900637 LOC730098 AHCTF1 PKD1P6 OCIAD1 RPIA TMEM134 CUZD1 SUCLA2 NTN4 HOXC9 ENSG00000259372 LOC100419700
